# TG(22:5(7Z,10Z,13Z,16Z,19Z)/18:1(9Z)/22:6(4Z,7Z,10Z,13Z,16Z,19Z))[iso6]

Organism: Homo sapiens
Source: Harmonizome dataset HMDB Metabolites of Enzymes
Set type: metabolite
Association: protein-metabolite associations by manual literature curation
Measurement: association by literature curation

Genes (26):
APOC2, CEL, CES1, DGAT1, DGAT2, GPAT3, LIPC, LIPE, LIPF, LIPG, LPL, MGLL, MOGAT1, MOGAT2, MOGAT3, MTTP, P4HB, PLB1, PLIN4, PNLIP, PNLIPRP1, PNLIPRP2, PNLIPRP3, PNPLA2, PNPLA3,
PNPLA4

Link: http://www.hmdb.ca/metabolites/HMDB10545
